Erdheim-Chester Disease
Homo sapiens, DisGeNET, all sources

UMLS: C0878675
Class: Disease or Syndrome

Score 0.3 or more (1):
- BRAF (B-Raf proto-oncogene, serine/threonine kinase)

Score 0.1 to 0.3 (1):
- ASAH1 (N-acylsphingosine amidohydrolase 1)

Score below 0.1, mostly text-mined (27):
CD68 CD1A AR EPHB2 PIK3CA MAPK1 MAP2K7 AKT1 GNA11 GNAQ IL1A IL1B PIK3CB PIK3CD PIK3CG MAP2K1 RAF1 S100A1 S100B CCL18 SPP1 VEGFA SEMA4D ZHX2 SMUG1
ZBTB46 FLCN
